Organism: Homo sapiens
Source: Harmonizome dataset GAD Gene-Disease Associations
Set type: disease
Association: gene-disease associations curated from genetic association studies
Measurement: genetic association by data aggregation from genome-wide association and other genetic association studies

Genes (74):
ACE, ACHE, ANXA5, APOE, AR, CCR5, CPB2, CYP19A1, ESR1, F13A1, F2, F5, F7, F8, FGB, FLT1, H19, HBA1, HBE1, HLA-A, HLA-B, HLA-DQB1, HLA-DRB1, HLA-DRB3, HLA-DRB4,
HLA-DRB5, HLA-G, IFNG, IGF2, IL10, IL1B, IL6, ITGB3, KIR2DL1, KIR2DL2, KIR2DL3, KIR2DL4, KIR2DL5A, KIR2DP1, KIR2DS1, KIR2DS2, KIR2DS3, KIR2DS4, KIR2DS5, KIR3DL1, KIR3DL2, KIR3DL3, KIR3DP1, KIR3DS1, LTA,
MBL2, MDM2, MT-CO2, MT-CO3, MT-CYB, MT-ND1, MT-ND2, MT-ND4, MT-ND6, MTHFR, PC, PGR, PROCR, PROS1, PROZ, SERPINA1, SERPINC1, SERPINE1, SYCP3, TCN1, TNF, TP53, TYMS, VEGFA

Gene set: pregnancy loss
disease cluster belonging to disease group reproduction (Genetic Association Database)
